ZNF529 (zinc finger protein 529)
Homo sapiens, ChEA3 tissue library, heart

Content: genes co-expressed with the factor in samples of this tissue

Co-expressed genes (300):
SMIM8, CREB1, MCPH1, ARK2N, CAPS2, PEX1, HYCC2, THUMPD3, CTD-2554C21.2, DTWD1, FBXO25, BCLAF3, ZNF154, OSGEPL1, ZRANB1, SYNJ2BP, RAB11FIP2, MOSMO, DET1, RRN3P1, MTERF1, BMS1P1, CCT6A3P, ABCB4, USP3,
RP5-1021I20.4, PRR4, IFT38, WDR89, CFAP44, ROCK1, ATOSA, SUGT1, ADCY10P1, DISC1, CIBAR1, STX17, POLR1HASP, CA5B, CSNK1A1, ZNF549, CERS6, KIF27, CECR7, CUL5, SPATA17, GPATCH2L, GK, DYNAP, HLA-L,
ZNF44, LONP2, AKAP13, SETMAR, GANC, SUZ12P1, SSPN, DMAC2L, PRKG1, ERCC8, CDC14A, ACVR2A, DPY19L4, EFCAB3, RP11-646I6.3, ZNF546, ZNF829, SENP8, HAUS2, SNX18P3, MMAA, ZBTB35, HSD17B2, INO80D, WARS2,
ZNF717, RP11-504P24.3, KAT6B, VDAC1P8, DNAI4, RP11-568K15.1, RP11-1023L17.1, ZNF518A, ZNF322, TLCD4-RWDD3, TPH2, DPY19L2P2, SULT1C5P, SHQ1, FHOD3, RBM48, PCGF3, ZNF548, RP11-226E21.4, CCDC148, ANKRD18EP, ZKSCAN7, ZNF718, JRK, IFT70A,
CARINH, ANKRD18A, AP4B1, UBE2Q2P2, DLEU1, ZNF442, LRRC8B, RP11-308D16.2, RCAN3, SRGAP3, ZNF845, EDRF1, PARG, GUSBP1, ZNF19, CTD-2026D20.3, SIAH1, NSUN3, RP11-153M7.3, GTF2IP7, CC2D2B, ZNF550, TRIM52, NMNAT1, RP11-252A24.2,
TAOK1, SYT16, SDHAP1, USH2A, CALM1, LRRC37BP1, KCNB1, NBPF12, LRRC37B, AP000769.1, NUDT3, EPC1, SLC13A4, SLC71A3P, NFATC3, MTO1, KLRG1, ZNF470, AP000347.2, BRI3BP, PFN1P2, SPECC1L-ADORA2A, NOL10, ARMCX4, C12orf60,
CATSPERB, ZNF273, NAB1, DNAJC27, ZNF337, BPHL, RP11-98J23.2, NBPF1, LRRC37A15P, ZNF433, SAMD5, PUS7L, CPN2, KCNJ13, SSTR2, SLC16A12, C21orf91, OBI1, RP3-449O17.1, ATP6AP1L, MUC20, PLGLB1, POLK, ZNF793, TEX35,
FAM186A, ZNF256, GUSBP2, TIMM23B, CASP8AP2, ANKRD20A3P, TTC21B, STXBP4, CDC42EP3, LMLN, AC007040.11, FAM153B, NAALADL2, ZNF22, ERVMER34-1, HNRNPCP7, PDPK1, NARS2, HYDIN, THAP9, TMEM144, TAC4, SCN1A, RRN3P3, SLC30A5,
ALG10, GNG2, MED6, UBE2Q2P1, NPHP3-ACAD11, FAM13A, FAM135B, CD38, TMF1, PARGP1, CCDC171, SLC25A51, TPTE2P2, LINC00680, EIF4ENIF1, ZNF536, CLUHP3, CCDC32, SHISAL2A, ANO5, ZNF876P, LASP1NB, KRIT1, BMS1P2, DYNLT5,
CSPG4P11, CSPG4P10, MTRF1L, ZNF573, ZNF701, PTEN, ZNF790, DFFB, TRAF3IP3, RP11-507M3.1, RSRC1, KIAA2012, TLN2, ABO, MBOAT1, AGAP4, RP11-345P4.6, FOXN3, ZNF615, IGFL4, EHHADH, RGS5, ZNF404, ZNF736, ST7,
RPSAP36, BMS1, FAM47E, ANKRD20A8P, RP11-815J4.6, AC156455.2, SNX16, AC002429.5, FER1L5, BBS12, LRRC77P, COX20, KIAA1614, IFNAR2, MRPS31P5, DNM1P46, PROX2, TULP4, CFAP92, ITPRID1, SCIMP, ZFAT, RP1-274L7.4, ZNF559-ZNF177, CHN2,
RP5-994D16.11, FANCC, LRRC37A17P, FCRL3, KLRK1, RP11-18B3.2, RPL23AP32, ZNF778, INSL6, SLC24A4, DCP1A, CHST6, MRPS31, CSNK1G1, ARIH2, ZNF267, STARD13, MTHFD2L, RP11-33B1.1, CCDC200, LRRC37A6P, GTF2IP12, L3MBTL1, SCART1, BMS1P17
